positive regulation of acute inflammatory response to antigenic stimulus (GO:0002866)
Homo sapiens, miEAA, GO Annotations indirect mature

microRNAs (12):
- hsa-miR-26b-5p
- hsa-miR-4438
- hsa-miR-3929
- hsa-miR-135b-3p
- hsa-miR-3674
- hsa-miR-203a-3p
- hsa-miR-92a-3p
- hsa-miR-6806-5p
- hsa-miR-92b-3p
- hsa-miR-222-3p
- hsa-miR-5680
- hsa-miR-4478
